# nuclear exosome focus

Organism: Candida parapsilosis CDC317
Source: Gene Ontology annotations
Aspect: cellular component
Evidence codes: IEA electronic annotation

An nuclear body involved in nuclear mRNA surveilllance. Contains at least Mmi1, or an ortholog of it, and the nuclear exosome.

Genes annotated directly: located in, IEA (4):
- CPAR2_406030 (uncharacterized protein)
- CPAR2_700760 (exosome catalytic subunit)
- PAP1 (polynucleotide adenylyltransferase)
- RRP6 (exosome nuclease subunit)

Identifier: GO:1990251
Synonyms: Mmi1 nuclear focus
Parent terms: is a nuclear body
